abnormal complement pathway
Mus musculus, Mouse Genome Informatics, Mammalian Phenotype annotations of single-gene genotypes

impaired ability of the complement proteins to act sequentially to directly kill microbes, dispose of immune complexes, and regulate other immune processes

Identifier: MP:0002471
Synonyms: complement cascade dysfunction
Parent terms: is a abnormal humoral immune response; is a abnormal innate immunity
Child terms with annotated genes: impaired complement alternative pathway (8); impaired complement classical pathway (7); impaired lectin complement pathway (3); abnormal complement protein level (8); decreased serum complement activity (1)

Genes whose perturbation gives this phenotype (10):
- C1qtnf6 (C1q and tumor necrosis factor related protein 6): C1qtnf6<tm1Yiw>/C1qtnf6<tm1Yiw> PMID:26404464
- Cd55 (CD55 molecule, decay accelerating factor for complement): Cd55<tm1Song>/Cd55<tm1Song> PMID:9892684; Cd55<tm1Song>/Cd55<tm1Song> PMID:11986227
- Cd59a (CD59a antigen): Cd59a<tm1Song>/Cd59a<tm1Song> PMID:11986227; Cd59a<tm1Bpm>/Cd59a<tm1Bpm> PMID:19246097; Cd59a<tm1Bpm>/Cd59a<tm1Bpm> PMID:15331407
- Cfb (complement factor B): Cfb<tm1Hrc>/Cfb<tm1Hrc> PMID:9238044
- Cfp (complement factor properdin): Cfp<tm1Song>/Y PMID:17916747
- Cpn1 (carboxypeptidase N, polypeptide 1): Cpn1<tm1Raw>/Cpn1<tm1Raw> PMID:19414808
- Ighm (immunoglobulin heavy constant mu): Ighm<tm1Bhe>/Ighm<tm1Bhe> PMID:21987785
- Masp2 (MBL associated serine protease 2): Masp2<tm1Tefu>/Masp2<tm1Tefu> PMID:17142762
- Prkdc (protein kinase, DNA activated, catalytic polypeptide): Prkdc<scid>/Prkdc<scid> PMID:7995938
- Tnip1 (TNFAIP3 interacting protein 1): Tnip1<tm1.1Pcoh>/Tnip1<tm1.1Pcoh> PMID:21606507

Further genes annotated to more specific terms (14):
Bsg, C3, C9, Cfd, Cfh, Cfi, Colec11, Cpb2, Fcna, Jchain, Lyn, Masp1, Scgb1a1, Susd4
